Organism: Mus musculus
Source: Gene Ontology annotations
Aspect: biological process
Evidence codes: IEA electronic annotation; ISO sequence orthology

Genes annotated directly (1):
- Gbf1 (golgi-specific brefeldin A-resistance factor 1): involved in, IEA; ISO

Further genes annotated to more specific terms (220):
6030468B19Rik, Abl1, Ada, Adam10, Adora3, Aicda, Anxa3, Apbb1ip, App, Batf, Bcl3, Btk, Cbl, Ccl3, Ccr6, Cd180, Cd19, Cd244a, Cd300a, Cd40lg, Cd74, Cdh17, Cdr2, Chga, Clec4d,
Clec4e, Clec7a, Clnk, Cmtm7, Coro1a, Cracr2a, Cx3cr1, Dll1, Dnase1, Dnase1l3, Dock10, Dock11, Dock2, Dysf, Eif2ak4, Enpp1, Enpp3, Entpd7, Eomes, Ercc1, Exo1, Exosc3, Exosc6, F2rl1, Fcer1a,
Fcer1g, Fcgr4, Fgl2, Gadd45g, Gapt, Gata3, Gkn2, Gm13271, Gm13275, Gm13276, Gm13283, Gnai1, Gnaq, Gpr15lg, Gpr183, Grn, Grp, H2-M3, Havcr2, Hmgb1, Hspd1, Icam1, Icosl, Ifi35, Ifna1,
Ifna11, Ifna12, Ifna13, Ifna14, Ifna15, Ifna16, Ifna2, Ifna4, Ifna5, Ifna6, Ifna7, Ifna9, Ifnab, Ifnb1, Ifne, Ifng, Ifnk, Ighe, Il10, Il12a, Il12b, Il12rb1, Il12rb2, Il18r1, Il2,
Il21, Il33, Il4, Il6, Il6ra, Irf4, Irf8, Irf9, Itfg2, Itgal, Itm2a, Jak2, Jmjd1c, Kars1, Kctd9, Kit, Kmt2a, Lbp, Lcp1, Lef1, Lfng, Lgals1, Lgals8, Lig4, Lrp1,
Ly9, Lyn, Mdk, Men1, Mfng, Milr1, Mlh1, Mrgprb1, Mrgprb2, Mrgprx2, Msh2, Msh6, Mtor, Muc19, Myb, Myd88, Myo1f, Nbn, Nfkbiz, Nkg7, Nkx2-3, Nmi, Notch2, Nr4a3, Otud5,
Pcyt1a, Phf14, Pi4k2a, Pla2g3, Plcg2, Plcl2, Plxna1, Pou2af1, Prkce, Psen1, Psen2, Ptk2b, Pycard, Rab27a, Rab44, Rag2, Rasgrp1, Relb, Rnf168, Rnf8, Rora, Rorc, Rps6, Sanbr, Sbno2,
Scn11a, Scnn1b, Sema4a, Sema6d, Sh2d1b1, Slamf1, Slamf6, Slc11a1, Slc18a2, Slfn2, Snap23, Spi1, Spn, St3gal1, Stat3, Stat4, Stat6, Stx11, Stxbp2, Stxbp3, Sucnr1, Swap70, Syk, Taok3, Tbx21,
Tcim, Tgfb1, Ticam1, Tlr4, Tmem98, Tnf, Tnfaip3, Tnfsf18, Trem2, Trex1, Trp53, Tsc1, Tyrobp, Unc13d, Ung, Vamp2, Vamp7, Vamp8, Xrcc4, Ywhaz

GO term: cell activation involved in immune response
A change in the morphology or behavior of a cell resulting from exposure to an activating factor such as a cellular or soluble ligand, leading to the initiation or perpetuation of an immune response.
Identifier: GO:0002263
Parent terms: is a cell activation; is a immune effector process; part of immune response
Child terms with annotated genes: endothelial cell activation involved in immune response (1); astrocyte activation involved in immune response (4); leukocyte activation involved in immune response (217)
